Atg8-family ligase activity
Sus scrofa, Gene Ontology annotations

Catalysis of the covalent attachment of the ubiquitin-like protein Atg8 family modifier to phosphatidylethanolamine or phosphatidylserine on a membrane.

Identifier: GO:0019776
Synonyms: APG8 ligase activity; Atg8-like ligase activity
Parent terms: is a ubiquitin-like protein ligase activity
Aspect: molecular function
Evidence codes: IBA biological aspect of ancestor; IEA electronic annotation

Genes annotated directly (2):
- ATG3 (autophagy related 3): enables, IEA
- ATG5 (autophagy related 5): contributes to, IBA | enables, IEA
